# Ovarian insufficiency familial

Organism: Homo sapiens
Source: Enrichr library Rare Diseases GeneRIF ARCHS4 Predictions
Set type: genes associated with a disease
Resource: https://www.ncbi.nlm.nih.gov/gene/about-generif

Genes (200):
ACCSL, ACTL8, ADAD1, AFG2A, ARHGAP11A, ARHGAP11B, ASPM, ASTL, ATAD5, BARD1, BLM, BOD1, BRCA2, BUB1, BUB1B, C11orf40, C18orf54, CCDC15, CCDC150, CCDC18, CCNB1, CCNB3, CDCA2, CENPE, CENPU,
CEP152, CHAF1A, CHEK1, CIP2A, CKAP2, CKAP2L, CLN5, CLSPN, CPSF2, CSE1L, CTD-2311M21.2, CYP11A1, CYP17A1, CYP21A2, DCP2, DDHD1, DDIAS, DDX10, DDX4, DHH, DIAPH3, DLGAP5, DMRTB1, DNMT1, DTL,
ECT2, EIF4E1B, EIF4ENIF1, ERCC6L, ERVW-1, ESCO2, EXO1, EZHIP, FAM111B, FANCD2, FANCI, FBXO5, FDX1, FIGLA, FKBP6, FRK, GDF9, GEMIN5, GEN1, GINS1, GINS2, GINS4, HEATR1, HELLS, HERC5,
HJURP, HROB, IHH, INHA, INHBB, KIF11, KIF14, KIF15, KIF18A, KIF20B, KIF23, KIF2C, KIF4A, KNTC1, KPNA7, MAD2L1, MAEL, MCM10, MCM3, MCM8, MELK, MGA, MIS18BP1, MKRN6P, MMS22L,
MPHOSPH9, MRE11, NANOS1, NCAPG, NCAPH, NLRP11, NLRP13, NLRP4, NLRP5, NLRP8, NLRP9, NOC3L, NUF2, NUP155, NUSAP1, OOEP, ORC2, PABPN1L, PADI6, PARPBP, PAXIP1, PCNA, PHEX, PLK4, POLA1,
POLQ, PPRC1, PRC1, PROSER1, PRPF40A, RAD51AP1, RAD54B, RBBP7, RBM46, REC114, RFC3, RIF1, RPAP2, SASS6, SCARB1, SH2D4A, SHCBP1, SIGLEC11, SIN3A, SKA1, SKP2, SLC47A1, SMAD2, SMC1B, SMC2,
SMC3, SMC4, SOHLH2, SPDL1, SRSF10, STIL, STK31, SUPT20HL2, SYCP3, TAF4B, TASOR2, TCL1A, TDRD1, TENT4A, TEX15, TICRR, TIGD1, TLE6, TLL2, TMEM97, TMPO, TOP2A, TOPAZ1, TPRXL, TTF2,
TTK, TUBB7P, TUBB8, TUBB8B, TUBB8P4, TUBB8P7, TUBBP5, UBXN8, UHRF1, UNC13C, VRK1, WDHD1, WEE2, XRCC2, ZAR1, ZAR1L, ZNF121, ZNF215, ZNF318, ZNF814, ZNF840P, ZP2, ZP3, ZP4, ZPBP2
